Organism: Mus musculus
Source: Enrichr library CellMarker 2024
Set type: marker genes of a cell type
Resource: http://bio-bigdata.hrbmu.edu.cn/CellMarker/

Genes (25):
Chsy1, Dlk1, Egfl6, Etv5, Fabp12, Fabp5, Fasn, Gabrp, Glrx, Il33, Lamp3, Lcn2, Lgi3, Mid1ip1, Myl1, Rab27a, S100g, Cd36, Scd1, Sftpa1, Sftpb, Sftpc, Slc34a2, Soat1, TCN1

Set: Type II Pneumocyte Lung Mouse
